Organism: Rattus norvegicus
Source: Gene Ontology annotations
Aspect: biological process
Evidence codes: IBA biological aspect of ancestor; IEA electronic annotation; IMP mutant phenotype; ISO sequence orthology; ISS sequence or structural similarity

Genes annotated directly (15):
- Atxn3 (ataxin 3): acts upstream of or within, ISO | involved in, ISS
- Eppk1 (epiplakin 1): involved in, IEA
- Macf1 (microtubule-actin crosslinking factor 1): involved in, IEA; IBA
- Prph (peripherin): acts upstream of or within, ISO | involved in, IMP PMID:8575457
- Plec (plectin): involved in, IEA; IBA; ISO
- Csnk1a1 (casein kinase 1, alpha 1): involved in, ISS; ISO
- Krt6c (keratin 6c): involved in, ISO
- Evpl (envoplakin): involved in, IEA
- Synm (synemin): involved in, IEA
- Krt18 (keratin 18): involved in, IBA; ISO
- Ppl (periplakin): involved in, IEA; IBA
- Tor1a (torsin family 1, member A): involved in, ISS; IEA; ISO
- Dst (dystonin): involved in, IEA; IBA; ISO
- Dsp (desmoplakin): acts upstream of or within, ISO | involved in, IEA; IBA
- Sack1h (scaffolding CK1 anchoring protein H): involved in, IBA; IEA; ISO

Genes annotated directly: acts upstream of or within, ISO (6):
- Krt16 (keratin 16)
- Nefm (neurofilament medium chain)
- Raf1 (Raf-1 proto-oncogene, serine/threonine kinase)
- Nefh (neurofilament heavy chain)
- Bfsp2 (beaded filament structural protein 2)
- Ina

Further genes annotated to more specific terms (62):
- Flg (filaggrin)
- Krt5 (keratin 5)
- Krt42 (keratin 42)
- Shh (sonic hedgehog signaling molecule)
- Krt6a (keratin 6A)
- Gfap (glial fibrillary acidic protein)
- Krt35 (keratin 35)
- Krt2 (keratin 2)
- LOC102553726 (keratin, type II cytoskeletal 6A-like)
- Nefl (neurofilament light chain)
- Krt14 (keratin 14)
- Cln8 (CLN8, transmembrane ER and ERGIC protein)
- Bfsp1 (beaded filament structural protein 1)
- Atf2 (activating transcription factor 2)
- Agfg1 (ArfGAP with FG repeats 1)
- Bbln (bublin coiled coil protein)
- Pkp1 (plakophilin 1)
- Krt31 (keratin 31)
- Krt27 (keratin 27)
- Krt13 (keratin 13)
- Dnajb6 (DnaJ heat shock protein family (Hsp40) member B6)
- Krt7 (keratin 7)
- Krt77 (keratin 77)
- Krt26 (keratin 26)
- Krt17 (keratin 17)
- Krt82 (keratin 82)
- Krt90 (keratin 90)
- Krt24 (keratin 24)
- Atp8a2 (ATPase phospholipid transporting 8A2)
- Krt15 (keratin 15)
- Vps54 (VPS54 subunit of GARP complex)
- Ndel1 (nudE neurodevelopment protein 1-like 1)
- Krt80 (keratin 80)
- Krt25 (keratin 25)
- Mtm1 (myotubularin 1)
- Krt4 (keratin 4)
- Krt8 (keratin 8)
- Krt10 (keratin 10)
- Krt73 (keratin 73)
- AABR07001416.1
- Vim (vimentin)
- Krt78 (keratin 78)
- Krt28 (keratin 28)
- Krt39 (keratin 39)
- Krt75 (keratin 75)
- Krt71 (keratin 71)
- Krt33a (keratin 33A)
- Krt72 (keratin 72)
- LOC120093742 (keratin, type II cytoskeletal 6A-like)
- Krt1 (keratin 1)
- Tchh (trichohyalin)
- Krt20 (keratin 20)
- Arhgef28 (Rho guanine nucleotide exchange factor 28)
- Krt84 (keratin 84)
- Pkp2 (plakophilin 2)
- Krt12 (keratin 12)
- Sod1 (superoxide dismutase 1)
- Krt19 (keratin 19)
- Des (desmin)
- Krt9 (keratin 9)
- Klhl24 (kelch-like family member 24)
- Krt40 (keratin 40)

GO term: intermediate filament cytoskeleton organization
A process that is carried out at the cellular level which results in the assembly, arrangement of constituent parts, or disassembly of cytoskeletal structures comprising intermediate filaments and their associated proteins.
Identifier: GO:0045104
Synonyms: intermediate filament cytoskeleton organisation
Parent terms: is a cytoskeleton organization; is a intermediate filament-based process
Child terms with annotated genes: intermediate filament polymerization or depolymerization (3); intermediate filament organization (65); neurofilament cytoskeleton organization (11); postsynaptic intermediate filament cytoskeleton organization (3)
